PD015340
Homo sapiens, Probes & Drugs

Targets (16):
- LMNA (lamin A/C): biochemical pActivity 6.57
- PKM (pyruvate kinase M1/2): biochemical pActivity 4.4
- CYP2C19 (cytochrome P450 family 2 subfamily C member 19): biochemical pActivity 5.0
- TSHR (thyroid stimulating hormone receptor): biochemical pActivity 5.2
- MAPK1 (mitogen-activated protein kinase 1): biochemical pActivity 4.5
- PTPN11 (protein tyrosine phosphatase non-receptor type 11): biochemical pActivity 4.4
- GNAI1 (G protein subunit alpha i1): biochemical pActivity 4.5
- HIF1A (hypoxia inducible factor 1 subunit alpha): biochemical pActivity 4.9
- NFKB1 (nuclear factor kappa B subunit 1): biochemical pActivity 5.0
- ALDH1A1 (aldehyde dehydrogenase 1 family member A1): biochemical pActivity 4.6
- CYP2C9 (cytochrome P450 family 2 subfamily C member 9): biochemical pActivity 4.9
- PMP22 (peripheral myelin protein 22): biochemical pActivity 4.12
- MAPT (microtubule associated protein tau): biochemical pActivity 4.35
- CYP3A4 (cytochrome P450 family 3 subfamily A member 4): biochemical pActivity 5.0
- CYP1A2 (cytochrome P450 family 1 subfamily A member 2): biochemical pActivity 4.5
- RGS12 (regulator of G protein signaling 12): biochemical pActivity 4.5
